Organism: Xenopus tropicalis
Source: Gene Ontology annotations
Aspect: biological process
Evidence codes: IEA electronic annotation

Genes annotated directly (1):
- tarbp2 (TARBP2 subunit of RISC loading complex): acts upstream of or within, IEA

GO term: regulation of viral transcription
Any process that modulates the frequency, rate or extent of the transcription of the viral genome.
Identifier: GO:0046782
Parent terms: is a regulation of viral process
Regulates: regulates viral transcription
